Organism: Rattus norvegicus
Source: Gene Ontology annotations
Aspect: biological process
Evidence codes: IBA biological aspect of ancestor; IDA direct assay; IEA electronic annotation; IMP mutant phenotype; ISO sequence orthology; ISS sequence or structural similarity

Genes annotated directly (9):
- Lepr (leptin receptor): involved in, IDA PMID:9070213; IDA PMID:9618284; IEA; ISO
- Bbs4 (Bardet-Biedl syndrome 4): acts upstream of or within, ISO
- Bbs2 (Bardet-Biedl syndrome 2): acts upstream of or within, ISO
- Mkks (MKKS centrosomal shuttling protein): acts upstream of or within, ISO
- Lep (leptin): involved in, IDA PMID:11677594; IDA PMID:9070213; IDA PMID:9618284; IEA; 1 more
- Sirt1 (sirtuin 1): involved in, ISO
- Stat3 (signal transducer and activator of transcription 3): involved in, ISS; IBA; IEA; ISO
- Ugcg (UDP-glucose ceramide glucosyltransferase): involved in, ISS; IEA; ISO
- Adipor1 (adiponectin receptor 1): involved in, IMP PMID:18394428

GO term: leptin-mediated signaling pathway
The series of molecular signals initiated by leptin binding to its receptor on the surface of a cell, and ending with the regulation of a downstream cellular process, e.g. transcription. Leptin is a hormone manufactured primarily in the adipocytes of white adipose tissue, and the level of circulating leptin is directly proportional to the total amount of fat in the body.
Identifier: GO:0033210
Synonyms: leptin-mediated signalling pathway
Parent terms: is a cytokine-mediated signaling pathway; part of cellular response to leptin stimulus
Child terms with annotated genes: negative regulation of appetite by leptin-mediated signaling pathway (4)
